Factor: VEZF1 (vascular endothelial zinc finger 1)
Organism: Homo sapiens
Source: GTRD 20.06 (part 6 of 6)
Method: at least one ChIP-seq meta-cluster of the factor in the promoter, -1000 to +100 bp from the transcription start site

Bound genes, continued:
SLC60A2, SLC60A2-DT, SLC61A1, SLC66A1, SLC66A2, SLC66A3, SLC67A1, SLC67A2, SLC68A1, SLC6A1, SLC6A12, SLC6A13, SLC6A19, SLC6A6, SLC6A8, SLC6A9, SLC71A1, SLC71A2, SLC71A3P, SLC75A1, SLC7A1, SLC7A10, SLC7A11, SLC7A4, SLC7A5,
SLC7A5P1, SLC7A6, SLC7A6OS, SLC7A7, SLC7A8, SLC8A2, SLC8B1, SLC9A1, SLC9A2, SLC9A3-OT1, SLC9A3P2, SLC9A5, SLC9A6, SLC9A7, SLC9A7P1, SLC9A8, SLC9B1, SLC9B2, SLC9C2, SLC9D1, SLCO1A2, SLCO2B1, SLCO3A1, SLCO4A1, SLEAR,
SLF2, SLFN13, SLFN5, SLIT3, SLK, SLMAP, SLTM, SLU7, SLX4, SLX4IP, SLX9, SMAD2, SMAD3, SMAD3-AS1, SMAD4, SMAD5, SMAD6, SMAD7, SMAD9, SMAGP, SMAP1, SMAP2, SMARCA1, SMARCA2, SMARCA4,
SMARCA5, SMARCAD1, SMARCAD1-DT, SMARCAL1, SMARCC1, SMARCC2, SMARCD1, SMARCD2, SMARCD3, SMARCE1, SMC1A, SMC2, SMC3, SMC4, SMC5, SMC6, SMCHD1, SMCO4, SMCR8, SMDT1, SMG1, SMG1P1, SMG1P3, SMG1P5, SMG5,
SMG6, SMG7, SMG7-AS1, SMG8, SMG9, SMIM10, SMIM10L2A, SMIM10L2B, SMIM12, SMIM13, SMIM14, SMIM14-DT, SMIM15, SMIM19, SMIM2-AS1, SMIM20, SMIM24, SMIM29, SMIM29-AS1, SMIM3, SMIM30, SMIM32, SMIM7, SMKR1, SMNDC1,
SMO, SMOX, SMPD1, SMPD2, SMPD3, SMPD4, SMPD4BP, SMPD4P1, SMS, SMTN, SMU1, SMUG1, SMURF1, SMURF2, SMYD2, SMYD3, SMYD4, SMYD5, SNAI1, SNAI2, SNAI3, SNAI3-AS1, SNAP23, SNAP25, SNAP25-AS1,
SNAP29, SNAP47, SNAPC2, SNAPC3, SNAPC4, SNAPC5, SNAPIN, SNCAIP-AS3, SNCG, SND1, SNED1, SNF8, SNHG1, SNHG11, SNHG12, SNHG15, SNHG16, SNHG17, SNHG18, SNHG19, SNHG20, SNHG21, SNHG25, SNHG26, SNHG28,
SNHG29, SNHG3, SNHG31, SNHG32, SNHG33, SNHG4, SNHG5, SNHG7, SNHG8, SNIP1, SNN, SNORA11B, SNORA13, SNORA14B, SNORA16A, SNORA17A, SNORA17B, SNORA21, SNORA24, SNORA26, SNORA41B, SNORA48, SNORA50C, SNORA57, SNORA70J,
SNORA73A, SNORA74C-1, SNORA78, SNORC, SNORD101, SNORD104, SNORD12, SNORD12B, SNORD12C, SNORD14D, SNORD14E, SNORD15A, SNORD1C, SNORD2, SNORD25, SNORD26, SNORD27, SNORD28, SNORD32A, SNORD33, SNORD34, SNORD3J, SNORD42B, SNORD43, SNORD45C,
SNORD46, SNORD48, SNORD49A, SNORD54, SNORD55, SNORD58B, SNORD59A, SNORD60, SNORD84, SNORD90, SNORD95, SNPH, SNRK, SNRNP200, SNRNP25, SNRNP27, SNRNP48, SNRNP70, SNRPA, SNRPA1, SNRPA1-DT, SNRPB, SNRPB2, SNRPC, SNRPD1,
SNRPD2, SNRPD3, SNRPE, SNRPF, SNRPF-DT, SNTA1, SNTB2, SNTG2, SNTG2-AS1, SNU13, SNUPN, SNX1, SNX10, SNX11, SNX12, SNX14, SNX15, SNX16, SNX17, SNX18, SNX19, SNX2, SNX21, SNX22, SNX24,
SNX25, SNX27, SNX29, SNX29P2, SNX3, SNX30, SNX30-DT, SNX32, SNX33, SNX4, SNX5, SNX6, SNX8, SNX9, SOAT1, SOCS1, SOCS2, SOCS2-AS1, SOCS3, SOCS3-DT, SOCS4, SOCS5, SOCS5P5, SOCS6, SOCS7,
SOD1, SOD2, SOHLH1, SON, SORBS1, SORBS2, SORBS3, SORCS1, SORCS2, SORD, SORT1, SOS1, SOS2, SOST, SOSTDC1, SOX12, SOX13, SOX18, SOX2, SOX2-OT, SOX5, SOX6, SOX8, SP1, SP140L,
SP2, SP3, SP4, SP5, SP6, SP7, SP8, SPA17, SPACA3, SPACA6, SPACA9, SPAG1, SPAG16, SPAG17, SPAG4, SPAG5, SPAG6, SPAG7, SPAG8, SPAG9, SPAM1, SPANXB1, SPARC, SPART, SPART-AS1,
SPAST, SPATA1, SPATA12, SPATA13, SPATA17, SPATA2, SPATA20, SPATA24, SPATA2L, SPATA31A6, SPATA33, SPATA4, SPATA41, SPATA6, SPATA7, SPATC1L, SPATS2, SPATS2L, SPC24, SPC25, SPCS1, SPCS2, SPCS3, SPCS3-AS1, SPDL1,
SPDYC, SPECC1, SPECC1-DT, SPECC1L, SPECC1L-ADORA2A, SPEF1, SPEG, SPEN, SPESP1, SPG11, SPG21, SPHK1, SPHK2, SPI1, SPIB, SPIDR, SPIN1, SPIN2B, SPIN3, SPIN4, SPINDOC, SPINK2, SPINK4, SPINT2, SPIRE1,
SPIRE2, SPMAP2L, SPMIP4, SPMIP6, SPMIP8, SPN, SPNS1, SPNS2, SPO11, SPOCD1, SPOCK1, SPON1, SPOP, SPOPL, SPPL2A, SPPL2B, SPPL3, SPRED1, SPRED2, SPRED3, SPRING1, SPRTN, SPRY1, SPRY2, SPRY3,
SPRY4, SPRYD3, SPRYD4, SPRYD7, SPSB1, SPSB3, SPTA1, SPTAN1, SPTB, SPTBN1, SPTBN2, SPTBN4, SPTLC1, SPTLC2, SPTSSA, SPTY2D1, SQLE, SQLE-DT, SQSTM1, SRA1, SRBD1, SRC, SRCAP, SRCAP-AS1, SRCIN1,
SRD5A3, SRD5A3-AS1, SREBF1, SREBF2, SREK1, SREK1IP1, SRF, SRFBP1, SRGAP1, SRGAP2, SRGAP2C, SRGAP3, SRGN, SRI, SRP14, SRP14-DT, SRP19, SRP54, SRP68, SRP72, SRP72P2, SRP9, SRPK1, SRPK2, SRPRA,
SRPRB, SRR, SRRD, SRRM1, SRRM2, SRRM2-AS1, SRRM3, SRRM5, SRRT, SRSF1, SRSF10, SRSF11, SRSF2, SRSF3, SRSF4, SRSF5, SRSF6, SRSF8, SRSF9, SRXN1, SS18, SS18L1, SS18L2, SSB, SSBP1,
SSBP2, SSBP3, SSBP3P5, SSBP4, SSC4D, SSC5D, SSH1, SSNA1, SSR1, SSR2, SSR3, SSR4, SSR4P1, SSRP1, SSTR5, SSTR5-AS1, SSU72, SSU72-AS1, SSUH2, SSX2IP, ST13, ST18, ST20, ST20-MTHFS, ST3GAL1,
ST3GAL2, ST3GAL4, ST3GAL5, ST6GAL1, ST6GALNAC1, ST6GALNAC3, ST6GALNAC4, ST6GALNAC6, ST7-AS1, ST7-OT4, ST7L, ST8SIA1, ST8SIA6-AS1, STAC3, STAG1, STAG1-DT, STAG2, STAG3, STAG3L1, STAG3L3, STAG3L5P, STAM, STAM-DT, STAMBP, STAP2,
STAR, STARD10, STARD3, STARD4, STARD5, STARD6, STARD7, STARD8, STARD9, STAT1, STAT2, STAT3, STAT4-AS1, STAT5A, STAT5B, STAT6, STAU1, STAU2, STC2, STEAP1, STEAP1B-AS1, STEAP3, STEEP1, STIL, STIM1,
STIM1-AS1, STIM2, STIM2-AS1, STIMATE, STIMATE-MUSTN1, STING1, STIP1, STK10, STK11, STK11IP, STK16, STK17A, STK17B, STK24, STK25, STK26, STK3, STK32B, STK32C, STK35, STK36, STK38, STK38L, STK4, STK4-DT,
STK40, STKLD1, STMN1, STMN3, STMP1, STN1, STOM, STOML1, STOML2, STON1, STON2, STOX1, STPG1, STPG2, STRA6, STRADA, STRADB, STRAP, STRBP, STRIP1, STRIP2, STRN, STRN3, STRN4, STT3A,
STT3A-AS1, STT3B, STUB1, STUB1-DT, STUM, STX10, STX11, STX12, STX16, STX16-NPEPL1, STX17, STX18, STX18-AS1, STX1A, STX1B, STX2, STX3, STX4, STX5, STX5-DT, STX6, STX7, STX8, STXBP1, STXBP2,
STXBP3, STXBP4, STXBP5, STXBP5-AS1, STXBP5L, STXBP6, STYX, STYXL1, SUB1, SUCLA2, SUCLA2-AS1, SUCLG1, SUCLG2, SUCLG2-DT, SUCO, SUDS3, SUFU, SUGCT, SUGP1, SUGP2, SUGT1, SUGT1-DT, SUGT1P1, SUGT1P4-STRA6LP, SUGT1P4-STRA6LP-CCDC180,
SULF2, SULT1A1, SULT1A2, SULT1C2, SULT2B1, SULT4A1, SUMF2, SUMO1, SUMO2, SUMO3, SUN1, SUN2, SUOX, SUPT16H, SUPT20H, SUPT3H, SUPT4H1, SUPT5H, SUPT6H, SUPT7L, SUPV3L1, SURF1, SURF2, SURF4, SURF6,
SUSD1, SUSD2, SUSD3, SUSD4, SUSD6, SUV39H2, SUZ12, SV2B, SVBP, SVIL, SVIL-AS1, SVIP, SVOP, SWAP70, SWI5, SWSAP1, SWT1, SYAP1, SYCE1L, SYCE2, SYCE3, SYCN, SYCP2, SYDE2, SYF2,
SYK, SYMPK, SYN1, SYN2, SYN3, SYNC, SYNCRIP, SYNCRIPP1, SYNDIG1L, SYNE1, SYNE3-AS1, SYNGAP1, SYNGR1, SYNGR2, SYNGR3, SYNGR4, SYNJ1, SYNJ2, SYNM, SYNPO, SYNPO2L, SYNPO2L-AS1, SYNRG, SYP, SYPL1,
SYPL2, SYS1, SYS1-DBNDD2, SYT10, SYT11, SYT12, SYT14, SYT17, SYT3, SYT5, SYT7, SYT8, SYTL1, SYTL2, SYTL3, SYTL4, SYTL5, SYVN1, SZRD1, SZT2, TAB1, TAB2, TAB3, TAC3, TACC1,
TACC2, TACC3, TACO1, TACR2, TADA1, TADA2A, TADA2B, TADA3, TAF1, TAF10, TAF11, TAF12, TAF13, TAF15, TAF1A, TAF1A-AS1, TAF1B, TAF1C, TAF1D, TAF1L, TAF2, TAF3, TAF4, TAF4B, TAF5,
TAF5L, TAF6, TAF6L, TAF8, TAF9, TAF9B, TAFA2, TAFAZZIN, TAGAP-AS1, TAGLN2, TAL1, TALDO1, TAMALIN, TAMM41, TANC1, TANGO2, TANGO6, TANK, TAOK1, TAOK2, TAOK3, TAP1, TAP2, TAPBP, TAPBPL,
TAPT1, TAPT1-AS1, TARBP1, TARBP2, TARDBP, TARS1, TARS2, TARS3, TAS1R1, TASOR, TASOR2, TASP1, TAT-AS1, TATDN1, TATDN2, TATDN3, TAX1BP1, TAX1BP3, TBC1D1, TBC1D10A, TBC1D10B, TBC1D10C, TBC1D12, TBC1D13, TBC1D14,
TBC1D15, TBC1D16, TBC1D17, TBC1D19, TBC1D2, TBC1D20, TBC1D22A, TBC1D22B, TBC1D23, TBC1D24, TBC1D25, TBC1D2B, TBC1D31, TBC1D32, TBC1D4, TBC1D5, TBC1D8, TBC1D8-AS1, TBC1D8B, TBC1D9B, TBCA, TBCB, TBCC, TBCCD1, TBCD,
TBCEL, TBCK, TBK1, TBKBP1, TBL1X, TBL1XR1, TBL2, TBL3, TBP, TBPL1, TBR1, TBX1, TBX10, TBX15, TBX18, TBX21, TBX3, TBX6, TBXA2R, TBXAS1, TC2N, TCAF1, TCAF2, TCAIM, TCAP,
TCEA1, TCEA2, TCEA3, TCEAL8, TCEANC, TCEANC2, TCERG1, TCF12, TCF15, TCF19, TCF20, TCF24, TCF25, TCF3, TCF4, TCF7, TCF7L1, TCF7L2, TCFL5, TCHP, TCIRG1, TCL1B, TCN1, TCN2, TCOF1,
TCP1, TCP11, TCP11L1, TCP11L2, TCTA, TCTN1, TCTN2, TCTN3, TDG, TDH, TDH-AS1, TDP1, TDP2, TDRD15, TDRD3, TDRD7, TDRG1, TDRKH, TDRKH-AS1, TEAD1, TEAD2, TEAD3, TEAD4, TEC, TECPR1,
TECPR2, TECR, TEDC1, TEDC2, TEF, TEFM, TEKT2, TEKT3, TELO2, Telomerase-vert, TEN1-CDK3, TENM4, TENT2, TENT4A, TENT4B, TENT5A, TENT5B, TENT5C, TENT5C-DT, TEP1, TEPSIN, TERC, TERF1, TERF2, TES,
TESC, TESK1, TESK2, TESMIN, TESPA1, TET1, TET2, TET3, TEX10, TEX14, TEX2, TEX22, TEX261, TEX264, TEX30, TEX38, TEX53, TEX9, TFAM, TFAP2A, TFAP4, TFB1M, TFB2M, TFCP2, TFDP1,
TFDP2, TFE3, TFEB, TFG, TFIP11, TFIP11-DT, TFPT, TFR2, TFRC, TGDS, TGFB1, TGFB2, TGFBR1, TGFBR2, TGFBR3, TGIF1, TGIF2, TGIF2-RAB5IF, TGILR, TGM2, TGOLN2, TGS1, TH2LCRR, THADA, THAP1,
THAP10, THAP11, THAP12, THAP2, THAP3, THAP4, THAP5, THAP6, THAP7, THAP7-AS1, THAP8, THAP9-AS1, THBS1, THBS3, THBS3-AS1, THBS4, THBS4-AS1, THEM4, THEM6, THEMIS2, THG1L, THOC1, THOC2, THOC3, THOC5,
THOC6, THOC7, THOP1, THRA, THRAP3, THRB, THSD4, THTPA, THUMPD1, THUMPD2, THUMPD3, THUMPD3-AS1, THYN1, TIA1, TIAL1, TICAM1, TICAM2, TIFA, TIGAR, TIGD1, TIGD2, TIGD3, TIGD4, TIGD5, TIGD6,
TIGD7, TIMCC, TIMELESS, TIMM10, TIMM10B, TIMM13, TIMM17A, TIMM17B, TIMM21, TIMM22, TIMM29, TIMM44, TIMM50, TIMM8A, TIMM8B, TIMM9, TIMMDC1, TIMP1, TIMP2, TIMP3, TINAGL1, TINF2, TIPARP, TIPE1, TIPIN,
TIPRL, TIRAP, TJAP1, TJP1, TJP2, TJP3, TK1, TK2, TKFC, TKT, TLCD1, TLCD2, TLCD3A, TLCD3B, TLCD4, TLCD4-RWDD3, TLCD5, TLDC2, TLE1, TLE1-DT, TLE2, TLE3, TLE4, TLE5, TLE6,
TLK1, TLK2, TLL2, TLN1, TLN2, TLNRD1, TLR5, TLX1, TLX1NB, TM2D1, TM2D2, TM2D3, TM4SF19, TM4SF19-AS1, TM4SF20, TM6SF1, TM7SF2, TM7SF3, TM9SF1, TM9SF2, TM9SF3, TM9SF4, TMA16, TMA7, TMA7B,
TMBIM1, TMBIM4, TMBIM6, TMC1, TMC4, TMC5-AS1, TMC6, TMC7, TMC8, TMCC1, TMCC1-DT, TMCC2, TMCC3, TMCO1, TMCO6, TMED1, TMED2, TMED3, TMED4, TMED5, TMED6, TMED7, TMED7-TICAM2, TMED9, TMEFF1,
TMEM100, TMEM101, TMEM102, TMEM106B, TMEM107, TMEM108, TMEM109, TMEM109-DT, TMEM11, TMEM11-DT, TMEM115, TMEM116, TMEM120A, TMEM120B, TMEM121, TMEM121B, TMEM123, TMEM123-DT, TMEM125, TMEM126A, TMEM126B, TMEM127, TMEM129, TMEM130, TMEM131,
TMEM131L, TMEM132A, TMEM132B, TMEM134, TMEM135, TMEM138, TMEM140, TMEM141, TMEM143, TMEM144, TMEM145, TMEM147, TMEM147-AS1, TMEM14B, TMEM14B-DT, TMEM14C, TMEM150A, TMEM156, TMEM158, TMEM160, TMEM161A, TMEM161B, TMEM161B-DT, TMEM163, TMEM164,
TMEM165, TMEM167A, TMEM167B-DT, TMEM168, TMEM169, TMEM170A, TMEM170B, TMEM175, TMEM177, TMEM178A, TMEM179, TMEM179B, TMEM18, TMEM18-DT, TMEM181, TMEM182, TMEM183A, TMEM184A, TMEM184B, TMEM184C, TMEM185A, TMEM185B, TMEM186, TMEM187, TMEM191A,
TMEM191B, TMEM191C, TMEM192, TMEM198, TMEM198B, TMEM200B, TMEM201, TMEM203, TMEM205, TMEM208, TMEM209, TMEM214, TMEM217, TMEM218, TMEM219, TMEM221, TMEM222, TMEM223, TMEM229B, TMEM230, TMEM231, TMEM232, TMEM234, TMEM237, TMEM238,
TMEM242, TMEM243, TMEM245, TMEM248, TMEM25, TMEM250, TMEM253, TMEM254, TMEM255B, TMEM256, TMEM258, TMEM259, TMEM260, TMEM263, TMEM263-DT, TMEM266, TMEM267, TMEM268, TMEM269, TMEM272, TMEM273, TMEM30A-DT, TMEM33, TMEM35B, TMEM37,
TMEM38A, TMEM38B, TMEM39A, TMEM39B, TMEM41A, TMEM41B, TMEM43, TMEM44, TMEM45A, TMEM47, TMEM50A, TMEM50B, TMEM51, TMEM51-AS1, TMEM51-AS2, TMEM52, TMEM53, TMEM54, TMEM59, TMEM59L, TMEM60, TMEM61, TMEM62, TMEM63A, TMEM63B,
TMEM64, TMEM65, TMEM67, TMEM68, TMEM69, TMEM70, TMEM72, TMEM72-AS1, TMEM74, TMEM74B, TMEM79, TMEM80, TMEM82, TMEM86A, TMEM87A, TMEM87B, TMEM8B, TMEM9, TMEM91, TMEM92, TMEM94, TMEM97, TMEM98, TMIE, TMIGD2,
TMIGD3, TMLHE, TMOD1, TMOD2, TMOD3, TMOD4, TMPO, TMPO-AS1, TMPOP2, TMPPE, TMPRSS3, TMPRSS4, TMSB10, TMSB15A, TMSB4X, TMSB4XP4, TMT1A, TMT1B, TMTC1, TMTC3, TMTC4, TMUB1, TMUB2, TMX1, TMX2,
TMX2-CTNND1, TMX3, TMX4, TNFAIP1, TNFAIP2, TNFAIP3, TNFAIP8, TNFRSF10A, TNFRSF10A-DT, TNFRSF10B, TNFRSF10B-AS1, TNFRSF10C, TNFRSF11A, TNFRSF12A, TNFRSF13C, TNFRSF14, TNFRSF19, TNFRSF1A, TNFRSF1B, TNFRSF21, TNFRSF25, TNFRSF8, TNFRSF9, TNFSF12, TNFSF12-TNFSF13,
TNFSF9, TNIK, TNIP1, TNIP2, TNK2, TNKS, TNKS2-DT, TNNC2, TNNI3, TNNT1, TNNT2, TNPO1, TNPO2, TNPO3, TNR, TNRC18, TNRC6A, TNRC6B, TNRC6C, TNRC6C-AS1, TNS1, TNS2, TNS2-AS1, TNS3, TNXB,
TOB1, TOB1-AS1, TOB2, TOE1, TOGARAM1, TOLLIP, TOLLIP-DT, TOM1, TOM1L1, TOM1L2, TOMM20, TOMM22, TOMM34, TOMM40, TOMM40L, TOMM5, TOMM6, TOMM7, TONSL, TOP1, TOP1MT, TOP2A, TOP2B, TOP3A, TOP3B,
TOP6BL, TOPBP1, TOR1A, TOR1AIP1, TOR1AIP2, TOR1B, TOR2A, TOR3A, TOR4A, TOX, TOX-DT, TOX2, TOX4, TP53, TP53BP1, TP53BP2, TP53I11, TP53I13, TP53I3, TP53INP1, TP53INP2, TP53RK, TP53TG1, TP53TG5, TP73,
TPBG, TPBGL, TPCN1, TPCN2, TPD52, TPD52L1, TPD52L2, TPGS1, TPGS2, TPH2, TPI1, TPI1P2, TPK1, TPM1, TPM2, TPM3, TPM3P9, TPM4, TPMT, TPP1, TPP2, TPPP, TPPP3, TPR, TPRA1,
TPRG1L, TPRKB, TPRN, TPSAB1, TPSD1, TPSP2, TPST1, TPST2, TPT1, TPTE2-AS1, TPTEP1, TPX2, TRA2A, TRA2B, TRABD, TRABD-AS1, TRABD2B, TRADD, TRAF2, TRAF3, TRAF3IP2, TRAF3IP2-AS1, TRAF3IP3, TRAF4, TRAF5,
TRAF6, TRAF7, TRAFD1, TRAIP, TRAJ23, TRAJ7, TRAK1, TRAK2, TRAM1, TRAM2, TRAM2-AS1, TRANK1, TRAP1, TRAPPC1, TRAPPC10, TRAPPC11, TRAPPC12, TRAPPC13, TRAPPC14, TRAPPC2, TRAPPC2L, TRAPPC3, TRAPPC4, TRAPPC5, TRAPPC6A,
TRAPPC6B, TRAPPC8, TRAPPC9, TRAV13-2, TRBV13, TRBV14, TRBV19, TRBV30, TRBV8-1, TRCR1, TRDMT1, TREML2, TRERF1, TREX1, TREX2, TRG-AS1, TRGV10, TRGV3, TRGV7, TRGV8, TRIAP1, TRIB1, TRIB2, TRIB3, TRIM11,
TRIM13, TRIM14, TRIM15, TRIM16, TRIM2, TRIM22, TRIM23, TRIM24, TRIM25, TRIM26, TRIM27, TRIM28, TRIM29, TRIM3, TRIM31, TRIM32, TRIM33, TRIM34, TRIM35, TRIM36, TRIM37, TRIM38, TRIM39, TRIM40, TRIM41,
TRIM44, TRIM45, TRIM46, TRIM47, TRIM52, TRIM56, TRIM58, TRIM59, TRIM59-IFT80, TRIM6, TRIM6-TRIM34, TRIM62, TRIM65, TRIM67, TRIM68, TRIM69, TRIM7, TRIM74, TRIM8, TRIO, TRIOBP, TRIP10, TRIP12, TRIP13, TRIP4,
TRIP6, TRIR, TRIT1, TRMO, TRMT1, TRMT10A, TRMT10B, TRMT10C, TRMT11, TRMT112, TRMT13, TRMT1L, TRMT2A, TRMT2B, TRMT44, TRMT5, TRMT6, TRMT61A, TRMT61B, TRMU, TRNAU1AP, TRNP1, TRNT1, TROAP, TRPC1,
TRPC3, TRPC4AP, TRPC7, TRPM4, TRPM7, TRPM8, TRPS1, TRPT1, TRPV2, TRPV3, TRRAP, TRUB1, TRUB2, TSACC, TSC1, TSC2, TSC22D1, TSC22D1-AS1, TSC22D2, TSC22D3, TSC22D4, TSEN15, TSEN2, TSEN34, TSEN54,
TSFM, TSG101, TSGA10, TSHZ1, TSHZ2, TSHZ3, TSKU, TSKU-AS1, TSLIG1, TSLIG2, TSLIG3C, TSLP, TSN, TSNARE1, TSNAX, TSNAX-DISC1, TSNAX-DT, TSNAXIP1, TSPAN1, TSPAN10, TSPAN12, TSPAN13, TSPAN14, TSPAN15, TSPAN17,
TSPAN18, TSPAN3, TSPAN31, TSPAN32, TSPAN4, TSPAN5, TSPAN7, TSPAN8, TSPAN9, TSPEAR-AS1, TSPO, TSPOAP1, TSPOAP1-AS1, TSPYL1, TSPYL2, TSPYL4, TSPYL6, TSR1, TSR2, TSR3, TSSC2, TSSC4, TSSK3, TSSK6, TST,
TSTD1, TSTD2, TTBK1, TTBK2, TTC1, TTC12, TTC12-DT, TTC13, TTC14, TTC14-DT, TTC16, TTC17, TTC19, TTC21A, TTC21B, TTC22, TTC23, TTC23L, TTC23L-AS1, TTC27, TTC28, TTC28-AS1, TTC29, TTC3, TTC31,
TTC32, TTC33, TTC34, TTC36-AS1, TTC38, TTC39A, TTC39B, TTC4, TTC41P, TTC5, TTC6, TTC7A, TTC7B, TTC8, TTC9, TTC9-DT, TTC9B, TTC9C, TTF1, TTF2, TTI1, TTI2, TTK, TTL, TTLL1,
TTLL11, TTLL12, TTLL13, TTLL3, TTLL4, TTLL5, TTLL6, TTPAL, TTYH1, TTYH2, TTYH3, TUBA1A, TUBA1B, TUBA1C, TUBA3FP, TUBA4A, TUBA4B, TUBB, TUBB1, TUBB2A, TUBB2B, TUBB3, TUBB4A, TUBB4B, TUBB6,
TUBD1, TUBG1, TUBGCP2, TUBGCP3, TUBGCP4, TUBGCP5, TUBGCP6, TUFM, TUFT1, TUG1, TULP2, TULP3, TULP4, TUSC3, TUT1, TUT4, TUT7, TVP23B, TVP23C, TVP23C-CDRT4, TWF1, TWF2, TWF2-DT, TWIST1, TWNK,
TWSG1, TWSG1-DT, TXK, TXLNA, TXLNG, TXN, TXN2, TXNDC11, TXNDC12, TXNDC15, TXNDC16, TXNDC17, TXNDC2, TXNDC5, TXNDC9, TXNIP, TXNL1, TXNL4A, TXNL4B, TXNRD1, TXNRD2, TXNRD3, TYK2, TYMS, TYRO3,
TYW1, TYW1B, TYW2, TYW3, TYW5, TZMP1, U2AF1, U2AF1L4, U2AF2, U2SURP, U2SURP-AS1, U47924.1, U47924.2, U62317.1, UACA, UAP1, UAP1L1, UBA1, UBA2, UBA3, UBA5, UBA52, UBA6, UBA6-DT, UBA7,
UBAC1, UBAC2, UBAC2-AS1, UBALD1, UBALD2, UBAP1, UBAP2, UBAP2L, UBASH3A, UBASH3B, UBB, UBC, UBE2A, UBE2B, UBE2C, UBE2D1, UBE2D2, UBE2D3, UBE2D4, UBE2DNL, UBE2E1, UBE2E2, UBE2E2-DT, UBE2E3, UBE2F,
UBE2F-SCLY, UBE2G1, UBE2G2, UBE2H, UBE2I, UBE2I-AS1, UBE2J1, UBE2J2, UBE2K, UBE2L3, UBE2L5, UBE2L6, UBE2M, UBE2N, UBE2O, UBE2Q1, UBE2Q2, UBE2Q2P1, UBE2Q2P13, UBE2Q2P7, UBE2R2, UBE2S, UBE2V1, UBE2V1P4, UBE2V2,
UBE2W, UBE2Z, UBE3A, UBE3B, UBE3C, UBE3D, UBE4A, UBE4B, UBFD1, UBIAD1, UBL3, UBL4A, UBL4B, UBL5, UBL7, UBL7-DT, UBN1, UBN2, UBOX5, UBP1, UBQLN1, UBQLN1-AS1, UBQLN2, UBQLN4, UBR1,
UBR2, UBR3, UBR4, UBR5, UBR7, UBTD1, UBTD2, UBTF, UBXN10, UBXN10-AS1, UBXN11, UBXN2A, UBXN2B, UBXN4, UBXN6, UBXN7, UBXN8, UCA1, UCHL5, UCK1, UCKL1, UCN2, UCP2, UEVLD, UFC1,
UFD1, UFD1-AS1, UFL1, UFM1, UFSP1, UFSP2, UGCG, UGDH, UGDH-AS1, UGGT1, UGGT2, UGP2, UGT8, UHMK1, UHRF1, UHRF2, UIMC1, ULBP1, ULBP2, ULK1, ULK3, ULK4, UMAD1, UMODL1, UMPS,
UNC119, UNC119B, UNC13A, UNC13B, UNC13D, UNC45A, UNC50, UNC5A, UNC5B, UNC5B-AS1, UNC79, UNC80, UNC93B1, UNG, UNKL, UNKL-AS1, UPF1, UPF2, UPF3A, UPF3B, UPP1, UPP2, UQCC1, UQCC2, UQCC3,
UQCC4, UQCC5, UQCC6, UQCR10, UQCR11, UQCRB, UQCRB-AS1, UQCRC1, UQCRC2, UQCRFS1-DT, UQCRH, UQCRQ, URAHP, URB1, URB2, URGCP, URGCP-MRPS24, URI1, URM1, UROD, UROS, USB1, USE1, USF1, USF2,
USF3, USH1C, USH1G, USHBP1, USO1, USP1, USP10, USP11, USP12, USP13, USP14, USP15, USP16, USP19, USP2, USP2-AS1, USP20, USP21, USP22, USP24, USP25, USP27X, USP27X-DT, USP28, USP3,
USP30, USP31, USP32, USP32P1, USP33, USP34, USP34-DT, USP35, USP36, USP37, USP38, USP38-DT, USP39, USP4, USP40, USP42, USP43, USP44, USP45, USP46, USP46-DT, USP47, USP48, USP49, USP5,
USP51, USP53, USP54, USP6NL, USP7, USP8, USP9X, USPL1, UST, UTP11, UTP14A, UTP15, UTP18, UTP20, UTP25, UTP3, UTP4, UTP6, UTRN, UTS2B, UVRAG, UVSSA, UXS1, UXT, VAC14,
VAMP1, VAMP2, VAMP3, VAMP4, VAMP7, VAMP8, VANGL1, VANGL2, VAPA, VAPB, VARS1, VARS2, VASH2, VASN, VASP, VAT1, Vault-3, VAV1, VAV2, VCF1, VCF2, VCL, VCP, VCPIP1, VCPKMT,
VCX, VDAC1, VDAC1P13, VDAC2, VDAC3, VDR, VEGFA, VEGFB, VEPH1, VESTAR, VEZF1, VEZT, VGF, VGLL3, VGLL4, VHL, VIL1, VILL, VIM, VIM-AS1, VIP, VIPAS39, VIPR1, VIRMA, VIRMA-DT,
VKORC1, VKORC1L1, VLDLR, VLDLR-AS1, VMA12, VMA21, VMA22, VMAC, VMP1, VOPP1, VPS11, VPS13A, VPS13B, VPS13B-DT, VPS13C, VPS13D, VPS16, VPS18, VPS25, VPS26A, VPS26B, VPS26C, VPS28, VPS29, VPS33A,
VPS33B, VPS33B-DT, VPS35, VPS35L, VPS36, VPS37A, VPS37B, VPS37C, VPS37D, VPS39, VPS41, VPS45, VPS4A, VPS4B, VPS50, VPS51, VPS52, VPS53, VPS54, VPS72, VPS8, VPS9D1, VPS9D1-AS1, VRK1, VRK2,
VRK3, VRTN, VSIG10, VSIG10L, VSIG4, VSIR, VSNL1, VSTM2L, VSTM4, VSTM5, VTA1, VTI1A, VTI1B, VTN, VTRNA1-1, VTRNA1-2, VTRNA1-3, VTRNA2-1, VWA1, VWA5A, VWA5B1, VWA5B2, VWA7, VWA8, VWA8-AS1,
VWC2L, VWDE, WAC, WAPL, WAPL-DT, WARS1, WARS2, WARS2-AS1, WAS, WASF1, WASF2, WASF3, WASH3P, WASHC2A, WASHC2C, WASHC2FP, WASHC3, WASHC4, WASHC5, WASL, WASL-DT, WBP1, WBP11, WBP1LP1, WBP2,
WBP4, WDCP, WDFY1, WDFY2, WDFY3, WDFY3-AS2, WDHD1, WDPCP, WDR1, WDR11, WDR11-DT, WDR12, WDR13, WDR17, WDR18, WDR19, WDR20, WDR24, WDR25, WDR26, WDR27, WDR3, WDR31, WDR33, WDR35,
WDR35-DT, WDR36, WDR37, WDR38, WDR4, WDR41, WDR43, WDR44, WDR45, WDR45B, WDR46, WDR47, WDR48, WDR5, WDR53, WDR54, WDR55, WDR59, WDR5B, WDR6, WDR62, WDR64, WDR7, WDR70, WDR72,
WDR73, WDR74, WDR75, WDR76, WDR77, WDR81, WDR82, WDR83, WDR83OS, WDR87, WDR89, WDR90, WDR91, WDR97, WDSUB1, WDTC1, WEE1, WEE2-AS1, WFDC21P, WFDC3, WFS1, WHAMM, WHR1, WHRN, WHSC1L2P,
WIPF1, WIPF2, WIPF3, WIPI1, WIPI2, WIZ, WNK1, WNK2, WNK4, WNT1, WNT10A, WNT10B, WNT11, WNT2B, WNT3, WNT5A, WNT6, WNT7A, WNT7B, WNT9A, WNT9B, WRAP53, WRAP73, WRN, WRNIP1,
WSB1, WSB2, WSCD1, WSCD2, WT1, WT1-AS, WTAP, WWC2, WWC2-AS1, WWC2-AS2, WWOX, WWP1, WWP1-AS1, WWTR1, XAB2, XCR1, XIAP, XIST, XK, XKR4-AS1, XKR6, XKR7, XKR8, XKR9, XNDC1N,
XPA, XPC, XPNPEP1, XPNPEP3, XPO1, XPO4, XPO5, XPO6, XPO7, XPOT, XPOTP1, XPR1, XRCC1, XRCC2, XRCC3, XRCC4, XRCC5, XRCC6, XRN1, XRRA1, XTBD1, XXYLT1, XXYLT1-AS2, XYLB, XYLT1,
XYLT2, YAE1, YAE1-DT, YAF2, YAP1, YAP1-DT, YARS1, YARS2, YBEY, YBX1, YBX1P7, YBX3, YDJC, YEATS2, YES1, YIF1A, YIF1B, YIPF1, YIPF2, YIPF3, YIPF4, YIPF5, YIPF7, YJU2, YJU2B,
YKT6, YLPM1, YME1L1, YOD1, YPEL1, YPEL2, YPEL3, YPEL3-DT, YPEL4, YPEL5, YRDC, YTHDC1, YTHDF1, YTHDF2, YTHDF3, YWHAB, YWHAE, YWHAG, YWHAH, YWHAQ, YWHAZ, YY1, YY1AP1, Y_RNA, Z82214.1,
Z82244.2, Z93241.1, Z94721.1, Z97205.2, Z97653.1, Z98752.4, Z98884.1, Z99572.1, Z99774.1, ZAR1L, ZBBX, ZBED1, ZBED11, ZBED3, ZBED3-AS1, ZBED4, ZBED5, ZBED5-AS1, ZBED6, ZBED8, ZBED8L, ZBTB1, ZBTB10, ZBTB11, ZBTB11-AS1,
ZBTB12, ZBTB14, ZBTB17, ZBTB18, ZBTB2, ZBTB20, ZBTB20-AS4, ZBTB21, ZBTB22, ZBTB24, ZBTB25, ZBTB26, ZBTB3, ZBTB32, ZBTB33, ZBTB34, ZBTB35, ZBTB37, ZBTB38, ZBTB39, ZBTB4, ZBTB40, ZBTB41, ZBTB42, ZBTB43,
ZBTB44, ZBTB44-DT, ZBTB45, ZBTB46, ZBTB47, ZBTB48, ZBTB49, ZBTB5, ZBTB6, ZBTB7A, ZBTB7B, ZBTB7C, ZBTB9, ZC2HC1A, ZC2HC1C, ZC3H10, ZC3H11A, ZC3H12A, ZC3H12C, ZC3H12D, ZC3H13, ZC3H14, ZC3H15, ZC3H18, ZC3H3,
ZC3H4, ZC3H6, ZC3H7A, ZC3H7B, ZC3HAV1, ZC3HC1, ZC4H2, ZCCHC10, ZCCHC12, ZCCHC14, ZCCHC2, ZCCHC24, ZCCHC4, ZCCHC7, ZCCHC8, ZCCHC9, ZCRB1, ZCWPW1, ZCWPW2, ZDHHC1, ZDHHC11, ZDHHC12, ZDHHC13, ZDHHC14, ZDHHC16,
ZDHHC17, ZDHHC18, ZDHHC1P1, ZDHHC2, ZDHHC20, ZDHHC21, ZDHHC23, ZDHHC24, ZDHHC3, ZDHHC4, ZDHHC5, ZDHHC6, ZDHHC7, ZDHHC8, ZDHHC8BP, ZEB1, ZEB1-AS1, ZEB2, ZEB2-AS1, ZER1, ZFAND1, ZFAND2A, ZFAND2A-DT, ZFAND2B, ZFAND3,
ZFAND3-DT, ZFAND4, ZFAND5, ZFAND6, ZFAS1, ZFAT, ZFC3H1, ZFHX2, ZFHX3-AS1, ZFHX4, ZFP1, ZFP14, ZFP30, ZFP36, ZFP36L1, ZFP36L2, ZFP37, ZFP41, ZFP62, ZFP64, ZFP69, ZFP69B, ZFP90, ZFP91, ZFPL1,
ZFPM1, ZFPM1-AS1, ZFPM2, ZFR, ZFTA, ZFTRAF1, ZFX, ZFX-AS1, ZFY, ZFYVE1, ZFYVE16, ZFYVE19, ZFYVE21, ZFYVE26, ZFYVE27, ZFYVE28, ZGLP1, ZGPAT, ZGRF1, ZHX1, ZHX1-C8orf76, ZHX3, ZIC2, ZKSCAN1, ZKSCAN2,
ZKSCAN2-DT, ZKSCAN3, ZKSCAN4, ZKSCAN5, ZKSCAN8, ZMAT1, ZMAT2, ZMAT3, ZMAT5, ZMIZ1, ZMIZ1-AS1, ZMIZ2, ZMPSTE24, ZMYM1, ZMYM2, ZMYM3, ZMYM4, ZMYM5, ZMYM6, ZMYND10, ZMYND11, ZMYND12, ZMYND19, ZMYND8, ZNF10,
ZNF100, ZNF101, ZNF106, ZNF107, ZNF112, ZNF12, ZNF121, ZNF133, ZNF134, ZNF136, ZNF138, ZNF140, ZNF142, ZNF143, ZNF143-AS1, ZNF146, ZNF148, ZNF155, ZNF16, ZNF160, ZNF165, ZNF169, ZNF17, ZNF174, ZNF175,
ZNF177, ZNF18, ZNF180, ZNF181, ZNF184, ZNF185, ZNF189, ZNF19, ZNF195, ZNF2, ZNF20, ZNF200, ZNF202, ZNF205, ZNF207, ZNF211, ZNF212, ZNF213, ZNF213-AS1, ZNF214, ZNF215, ZNF217, ZNF219, ZNF22-AS1, ZNF221,
ZNF222, ZNF223, ZNF224, ZNF225, ZNF225-AS1, ZNF226, ZNF227, ZNF229, ZNF23, ZNF233, ZNF235, ZNF236, ZNF236-DT, ZNF239, ZNF24, ZNF248, ZNF25, ZNF25-DT, ZNF250, ZNF251, ZNF252P, ZNF252P-AS1, ZNF253, ZNF254, ZNF256,
ZNF26, ZNF260, ZNF263, ZNF264, ZNF266, ZNF267, ZNF268, ZNF271P, ZNF273, ZNF274, ZNF276, ZNF277, ZNF28, ZNF280A, ZNF280B, ZNF280D, ZNF281, ZNF282, ZNF283, ZNF284, ZNF285, ZNF286A, ZNF286B, ZNF287, ZNF292,
ZNF296, ZNF3, ZNF300, ZNF304, ZNF311, ZNF316, ZNF317, ZNF318, ZNF319, ZNF32, ZNF320, ZNF321P, ZNF322, ZNF324, ZNF326, ZNF329, ZNF331, ZNF333, ZNF335, ZNF337, ZNF337-AS1, ZNF34, ZNF341-AS1, ZNF343, ZNF345,
ZNF346, ZNF347, ZNF350, ZNF354A, ZNF354B, ZNF358, ZNF367, ZNF37A, ZNF37BP, ZNF383, ZNF384, ZNF385A, ZNF385C, ZNF385D-AS1, ZNF391, ZNF394, ZNF395, ZNF396, ZNF397, ZNF398, ZNF407, ZNF407-AS1, ZNF408, ZNF41, ZNF410,
ZNF414, ZNF416, ZNF417, ZNF419, ZNF420, ZNF423, ZNF425, ZNF426, ZNF426-DT, ZNF428, ZNF43, ZNF430, ZNF432, ZNF433, ZNF433-AS1, ZNF436, ZNF436-AS1, ZNF438, ZNF44, ZNF440, ZNF441, ZNF442, ZNF443, ZNF444, ZNF445,
ZNF446, ZNF449, ZNF45, ZNF451, ZNF460, ZNF460-AS1, ZNF461, ZNF468, ZNF473, ZNF48, ZNF480, ZNF484, ZNF485, ZNF487, ZNF488, ZNF490, ZNF492, ZNF496, ZNF497, ZNF500, ZNF501, ZNF502, ZNF503, ZNF503-AS2, ZNF507,
ZNF510, ZNF511, ZNF511-PRAP1, ZNF512, ZNF512B, ZNF513, ZNF514, ZNF516, ZNF516-AS1, ZNF517, ZNF518A, ZNF518B, ZNF519, ZNF521, ZNF524, ZNF525, ZNF526, ZNF527, ZNF528, ZNF528-AS1, ZNF530, ZNF540, ZNF542P, ZNF543, ZNF544,
ZNF546, ZNF548, ZNF550, ZNF551, ZNF554, ZNF555, ZNF557, ZNF558, ZNF559, ZNF559-ZNF177, ZNF561, ZNF561-AS1, ZNF562, ZNF563, ZNF564, ZNF565, ZNF566, ZNF566-AS1, ZNF567, ZNF569, ZNF56P, ZNF57, ZNF570, ZNF571, ZNF572,
ZNF573, ZNF574, ZNF575, ZNF576, ZNF578, ZNF579, ZNF580, ZNF581, ZNF583, ZNF584, ZNF585A, ZNF585B, ZNF586, ZNF587, ZNF587B, ZNF589, ZNF592, ZNF593, ZNF594, ZNF594-DT, ZNF595, ZNF596, ZNF598, ZNF599, ZNF600,
ZNF605, ZNF607, ZNF609, ZNF611, ZNF613, ZNF614, ZNF615, ZNF616, ZNF618, ZNF619, ZNF620, ZNF621, ZNF622, ZNF623, ZNF624, ZNF627, ZNF628, ZNF629, ZNF639, ZNF641, ZNF644, ZNF646, ZNF649, ZNF652, ZNF652-AS1,
ZNF653, ZNF654, ZNF655, ZNF658, ZNF660, ZNF664, ZNF665, ZNF667, ZNF667-AS1, ZNF668, ZNF670, ZNF670-ZNF695, ZNF671, ZNF672, ZNF674, ZNF674-AS1, ZNF677, ZNF678, ZNF680, ZNF681, ZNF684, ZNF687, ZNF687-AS1, ZNF688, ZNF689,
ZNF691, ZNF691-DT, ZNF692, ZNF692-DT, ZNF695, ZNF696, ZNF697, ZNF699, ZNF7, ZNF70, ZNF701, ZNF702P, ZNF703, ZNF706, ZNF71, ZNF710, ZNF711, ZNF713, ZNF714, ZNF717, ZNF721, ZNF726, ZNF736, ZNF74, ZNF740,
ZNF746, ZNF747, ZNF747-DT, ZNF749, ZNF75A, ZNF75D, ZNF76, ZNF761, ZNF764, ZNF765, ZNF766, ZNF767P, ZNF768, ZNF77, ZNF770, ZNF771, ZNF774, ZNF775, ZNF776, ZNF778, ZNF778-DT, ZNF780A, ZNF780B, ZNF781, ZNF782,
ZNF783, ZNF784, ZNF785, ZNF786, ZNF787, ZNF789, ZNF79, ZNF790, ZNF791, ZNF792, ZNF799, ZNF8, ZNF8-DT, ZNF8-ERVK3-1, ZNF800, ZNF804A, ZNF804B, ZNF805, ZNF808, ZNF81, ZNF813, ZNF816, ZNF816-ZNF321P, ZNF818P, ZNF821,
ZNF823, ZNF83, ZNF830, ZNF833P, ZNF836, ZNF837, ZNF839, ZNF84, ZNF84-DT, ZNF841, ZNF843, ZNF844, ZNF845, ZNF850, ZNF850-DT, ZNF852, ZNF860, ZNF862, ZNF865, ZNF875, ZNF888, ZNF892, ZNF91, ZNF93, ZNFX1,
ZNG1B, ZNHIT1, ZNHIT2, ZNHIT3, ZNHIT6, ZNRD2, ZNRF1, ZNRF2, ZNRF3, ZP3, ZPR1, ZRANB2, ZRANB2-DT, ZRANB3, ZRSR2, ZSCAN10, ZSCAN12, ZSCAN16-AS1, ZSCAN18, ZSCAN2, ZSCAN20, ZSCAN21, ZSCAN22, ZSCAN25, ZSCAN26,
ZSCAN29, ZSCAN30, ZSCAN31, ZSCAN32, ZSCAN5A, ZSCAN5A-AS1, ZSCAN9, ZSWIM1, ZSWIM3, ZSWIM4, ZSWIM5, ZSWIM6, ZSWIM7, ZSWIM9, ZW10, ZWILCH, ZWINT, ZXDC, ZYG11A, ZYG11B, ZYX, ZZEF1, ZZZ3
